Gene list: UBXN7
Species: Homo sapiens
Database: Harmonizome dataset Pathway Commons Protein-Protein Interactions
Description: UBX domain protein 7.  (NCBI Entrez Gene Database, 26043)
Link: http://www.ncbi.nlm.nih.gov/gene/26043
Set type: interacting protein
Association: protein-protein associations from low-throughput or high-throughput protein-protein interaction data
Measurement: association by data aggregation

Genes (85):
UBE4B, UFC1, NEDD8, NSFL1C, DCAF1, TOPORS, WDR11, UBB, KBTBD7, DPP8, KLHL12, KBTBD2, SUMO2, NRF1, ATP6V1B2, CUL4B, UBXN2A, CUL4A, UBR4, CUL1, UBE2B, FAF1, UBC, SRXN1, TYMS,
NPLOC4, YAP1, ZRANB2, CUL3, LZTFL1, USP34, CUL2, USP9X, SULT1A1, UBE2C, ZFYVE19, ATP6V1F, BRWD3, UBE2V1, UBR5, UBE2V2, PJA2, TTLL12, BRWD1, UCHL3, KLHDC2, APP, PSMD2, UFD1, RBX1,
ELOC, UBXN1, SKP1, KLHL13, UBR2, SDHAF2, NSUN2, KLHL22, BIRC2, PLAA, OXCT1, RPS27A, ASPSCR1, VHL, ZYX, UBR1, ELOB, UBE2L3, ALPP, FAF2, UBE2D2, WDR26, NUBP2, VPS26A, SEC23A,
DDB1, UBE2D1, RAD23B, ZNRD2, KLHDC3, VCP, UFM1, AMFR, UBXN2B, HIF1A
